Cell type: Granulocyte, Aorta
Species: Mus musculus
Database: CellMarker 2.0
Cell Ontology: CL:0000094
Papers: Single-Cell RNA-Seq Reveals the Transcriptional Landscape and Heterogeneity of Aortic Macrophages in Murine Atherosclerosis. Circulation research 2018 (PMID 29545365) | Pro-efferocytic nanoparticles are specifically taken up by lesional macrophages and prevent atherosclerosis. Nature nanotechnology 2020 (PMID 31988506)
Tissue: Aorta
Condition: normal

Marker genes (5):
- Ngp (neutrophilic granule protein): single-cell sequencing (PMID 29545365)
- S100a9 (S100 calcium binding protein A9 (calgranulin B)): experiment (PMID 31988506)
- Camp (cathelicidin antimicrobial peptide): single-cell sequencing (PMID 29545365)
- S100a8 (S100 calcium binding protein A8 (calgranulin A)): single-cell sequencing (PMID 29545365)
- Csf3r (colony stimulating factor 3 receptor): experiment (PMID 31988506)
